Organism: Homo sapiens
Source: miEAA, GO Annotations indirect mature

microRNAs (45):
hsa-let-7c-5p hsa-miR-1-3p hsa-miR-10b-5p hsa-miR-124-3p hsa-miR-125a-3p hsa-miR-127-3p hsa-miR-132-3p hsa-miR-192-5p hsa-miR-193b-3p hsa-miR-2115-5p hsa-miR-214-3p hsa-miR-215-5p hsa-miR-218-5p hsa-miR-22-3p hsa-miR-24-3p hsa-miR-26b-5p hsa-miR-27a-3p hsa-miR-29b-3p hsa-miR-30a-3p hsa-miR-3180-5p hsa-miR-320a-3p hsa-miR-320c hsa-miR-335-5p hsa-miR-34a-5p hsa-miR-34c-3p
hsa-miR-3670 hsa-miR-449a hsa-miR-452-5p hsa-miR-4659a-3p hsa-miR-4659b-3p hsa-miR-4676-3p hsa-miR-516a-3p hsa-miR-516b-3p hsa-miR-520a-5p hsa-miR-525-5p hsa-miR-615-3p hsa-miR-625-3p hsa-miR-627-3p hsa-miR-6728-3p hsa-miR-6875-3p hsa-miR-7162-5p hsa-miR-892c-3p hsa-miR-92a-3p hsa-miR-93-5p hsa-miR-943

microRNA set: cellular response to interleukin-4 (GO:0071353)
